Organism: Mus musculus
Source: miEAA, miRTarBase mature

microRNAs (26):
- mmu-miR-1187
- mmu-miR-1198-5p
- mmu-miR-1b-5p
- mmu-miR-297a-5p
- mmu-miR-297b-3p
- mmu-miR-297b-5p
- mmu-miR-297c-5p
- mmu-miR-466a-3p
- mmu-miR-466a-5p
- mmu-miR-466b-3p
- mmu-miR-466c-3p
- mmu-miR-466d-3p
- mmu-miR-466d-5p
- mmu-miR-466e-3p
- mmu-miR-466e-5p
- mmu-miR-466i-5p
- mmu-miR-466k
- mmu-miR-466l-5p
- mmu-miR-466m-3p
- mmu-miR-466n-3p
- mmu-miR-466o-3p
- mmu-miR-466p-3p
- mmu-miR-466p-5p
- mmu-miR-467g
- mmu-miR-511-3p
- mmu-miR-669m-3p

microRNA set: Nxpe3
